# Systemic Inflammatory Response Syndrome

Organism: Homo sapiens
Source: Harmonizome dataset HuGE Navigator Gene-Phenotype Associations
Set type: phenotype
Association: gene-phenotype associations by automated GWAS curation
Measurement: genetic association by text-mining

Genes (30):
- APC (APC regulator of Wnt signaling pathway)
- CALCA (calcitonin related polypeptide alpha)
- CCR5 (C-C motif chemokine receptor 5)
- CD14 (CD14 molecule)
- CFH (complement factor H)
- CHI3L1 (chitinase 3 like 1)
- CXCL8 (C-X-C motif chemokine ligand 8)
- FCN1 (ficolin 1)
- FCN2 (ficolin 2)
- HMGB1 (high mobility group box 1)
- HSPA1B (heat shock protein family A (Hsp70) member 1B)
- HSPA1L (heat shock protein family A (Hsp70) member 1 like)
- ICAM1 (intercellular adhesion molecule 1)
- IL10 (interleukin 10)
- IL1A (interleukin 1 alpha)
- IL1B (interleukin 1 beta)
- IL1RN (interleukin 1 receptor antagonist)
- IL6 (interleukin 6)
- IRAK4 (interleukin 1 receptor associated kinase 4)
- LMAN1 (lectin, mannose binding 1)
- LTA (lymphotoxin alpha)
- MASP2 (MBL associated serine protease 2)
- MBL2 (mannose binding lectin 2)
- MEFV (MEFV innate immunity regulator, pyrin)
- PI3 (peptidase inhibitor 3)
- SELE (selectin E)
- SERPINE1 (serpin family E member 1)
- TLR2 (toll like receptor 2)
- TLR4 (toll like receptor 4)
- TNF (tumor necrosis factor)
